# HP_MENORRHAGIA

Organism: Homo sapiens
Source: MSigDB 2026.2.Hs, Human Phenotype Ontology

Menorrhagia. Prolonged and excessive menses at regular intervals in excess of 80 mL or lasting longer than 7 days. [https://orcid.org/0000-0002-0736-9199, PMID:22594864]

Members (43):
- ANO6 (anoctamin 6)
- APOLD1 (apolipoprotein L domain containing 1)
- BLOC1S3 (biogenesis of lysosomal organelles complex 1 subunit 3)
- BLOC1S5 (biogenesis of lysosomal organelles complex 1 subunit 5)
- DIAPH1 (diaphanous related formin 1)
- DTNBP1 (dystrobrevin binding protein 1)
- F10 (coagulation factor X)
- F11 (coagulation factor XI)
- F13A1 (coagulation factor XIII A chain)
- F13B (coagulation factor XIII B chain)
- F2 (coagulation factor II, thrombin)
- F5 (coagulation factor V)
- F7 (coagulation factor VII)
- F8 (coagulation factor VIII)
- FLI1 (Fli-1 proto-oncogene, ETS transcription factor)
- FYB1 (FYN binding protein 1)
- GGCX (gamma-glutamyl carboxylase)
- GNE (glucosamine (UDP-N-acetyl)-2-epimerase/N-acetylmannosamine kinase)
- GP1BA (glycoprotein Ib platelet subunit alpha)
- GP1BB (glycoprotein Ib platelet subunit beta)
- GP6 (glycoprotein VI platelet)
- GP9 (glycoprotein IX platelet)
- HPS4 (HPS4 biogenesis of lysosomal organelles complex 3 subunit 2)
- HPS5 (HPS5 biogenesis of lysosomal organelles complex 2 subunit 2)
- ITGA2B (integrin subunit alpha 2b)
- ITGB3 (integrin subunit beta 3)
- LMAN1 (lectin, mannose binding 1)
- LRP6 (LDL receptor related protein 6)
- MCFD2 (multiple coagulation factor deficiency 2, ER cargo receptor complex subunit)
- MYH9 (myosin heavy chain 9)
- NBEAL2 (neurobeachin like 2)
- PLAU (plasminogen activator, urokinase)
- PPP2R5C (protein phosphatase 2 regulatory subunit B'gamma)
- PRKACG (protein kinase cAMP-activated catalytic subunit gamma)
- PRLR (prolactin receptor)
- PTPRJ (protein tyrosine phosphatase receptor type J)
- RASGRP2 (RAS guanyl releasing protein 2)
- SERPINE1 (serpin family E member 1)
- SLC37A4 (solute carrier family 37 member 4)
- SLFN14 (schlafen family member 14)
- TPM4 (tropomyosin 4)
- VKORC1 (vitamin K epoxide reductase complex subunit 1)
- VWF (von Willebrand factor)

Exact source: HP:0000132
